Compound: TAK-653
Species: Homo sapiens
Database: DGIdb

Targets (4):
- GRIA3 (glutamate ionotropic receptor AMPA type subunit 3): positive modulator; ChEMBL
- GRIA2 (glutamate ionotropic receptor AMPA type subunit 2): positive modulator; ChEMBL
- GRIA4 (glutamate ionotropic receptor AMPA type subunit 4): positive modulator; ChEMBL
- GRIA1 (glutamate ionotropic receptor AMPA type subunit 1): positive modulator; ChEMBL
